19286929-SuppTable2m
Homo sapiens, Harmonizome dataset GeneSigDB Published Gene Signatures

Study: PMID:19286929
Link: http://genesigdb.org/genesigdb/signaturedetail.jsp?signatureId=19286929-SuppTable2m
Set type: PubMedID
Association: gene-PubMedID associations by PubMedID of publication reporting gene signature
Measurement: association by data aggregation

Genes (41):
- FGFR1OP2 (FGFR1 oncogene partner 2)
- BCL9 (BCL9 transcription coactivator)
- RRAS2 (RAS related 2)
- RAB38 (RAB38, member RAS oncogene family)
- MYB (MYB proto-oncogene, transcription factor)
- RBBP9 (RB binding protein 9, serine hydrolase)
- HLF (HLF transcription factor, PAR bZIP family member)
- PWWP3B (PWWP domain containing 3B)
- MYCL (MYCL proto-oncogene, bHLH transcription factor)
- PBX1 (PBX homeobox 1)
- LEF1 (lymphoid enhancer binding factor 1)
- RAB29 (RAB29, member RAS oncogene family)
- FOS (Fos proto-oncogene, AP-1 transcription factor subunit)
- VAV1 (vav guanine nucleotide exchange factor 1)
- TP63 (tumor protein p63)
- RAB39A (RAB39A, member RAS oncogene family)
- RASSF4 (Ras association domain family member 4)
- MAGEB3 (MAGE family member B3)
- LYN (LYN proto-oncogene, Src family tyrosine kinase)
- ERBB4 (erb-b2 receptor tyrosine kinase 4)
- RAB27B (RAB27B, member RAS oncogene family)
- CEP68 (centrosomal protein 68)
- LTO1 (LTO1 maturation factor of ABCE1)
- TP53 (tumor protein p53)
- BCL2 (BCL2 apoptosis regulator)
- ECT2 (epithelial cell transforming 2)
- MAGEE1 (MAGE family member E1)
- COPS9 (COP9 signalosome subunit 9)
- RAB8A (RAB8A, member RAS oncogene family)
- RBL1 (RB transcriptional corepressor like 1)
- RAB19 (RAB19, member RAS oncogene family)
- DPH1 (diphthamide biosynthesis 1)
- MEIS1 (Meis homeobox 1)
- AKT3 (AKT serine/threonine kinase 3)
- BRMS1L (BRMS1 like transcriptional repressor)
- DSE (dermatan sulfate epimerase)
- VAV3 (vav guanine nucleotide exchange factor 3)
- LYL1 (LYL1 basic helix-loop-helix family member)
- MLF1 (myeloid leukemia factor 1)
- RALB (RAS like proto-oncogene B)
- TRPC6 (transient receptor potential cation channel subfamily C member 6)
